Organism: Mus musculus
Source: MSigDB 2026.2.Mm, GO molecular function

Members (734):
Abcc8, Abcc9, Ano1, Ano10, Ano2, Ano4, Ano5, Ano6, Ano7, Ano8, Ano9, Anxa5, Anxa6, Apol10a, Apol10b, Apol11a, Apol11b, Apol7a, Apol7b, Apol7c, Apol7e, Apol8, Apol9a, Apol9b, Aqp1,
Aqp6, Asic1, Asic2, Asic3, Asic4, Asic5, Atg5lrt, Atp12a, Atp13a2, Atp13a3, Atp13a4, Atp13a5, Atp1a1, Atp1a2, Atp1a3, Atp1a4, Atp1b1, Atp1b2, Atp1b3, Atp2a1, Atp2a2, Atp2a3, Atp2b1, Atp2b2, Atp2b3,
Atp2b4, Atp2c1, Atp2c2, Atp4a, Atp4b, Atp5f1a, Atp5f1b, Atp5f1c, Atp5f1d, Atp5f1e, Atp5mc1, Atp5mc2, Atp5mc3, Atp5me, Atp5mf, Atp5mg, Atp5pb, Atp5pd, Atp5pf, Atp5po, Atp6v0a1, Atp6v0a2, Atp6v0a4, Atp6v0b, Atp6v0c,
Atp6v0d1, Atp6v0d2, Atp6v0e, Atp6v0e2, Atp6v1a, Atp6v1b1, Atp6v1b2, Atp6v1c1, Atp6v1c2, Atp6v1d, Atp6v1e1, Atp6v1e2, Atp6v1f, Atp6v1g1, Atp6v1g2, Atp6v1g3, Atp6v1h, Atp7a, Atp7b, Best1, Best2, Best3, Bnip1, Bsnd, Cachd1,
Cacna1a, Cacna1b, Cacna1c, Cacna1d, Cacna1e, Cacna1f, Cacna1g, Cacna1h, Cacna1i, Cacna1s, Cacna2d1, Cacna2d2, Cacna2d3, Cacna2d4, Cacnb1, Cacnb2, Cacnb3, Cacnb4, Cacng1, Cacng2, Cacng3, Cacng4, Cacng5, Cacng7, Cacng8,
Calhm1, Calhm2, Calhm3, Calhm4, Calhm5, Calhm6, Catsper1, Catsper2, Catsper3, Catsper4, Ccdc51, Cftr, Chgb, Chp1, Chp2, Chrm5, Chrna1, Chrna10, Chrna2, Chrna3, Chrna4, Chrna5, Chrna6, Chrna7, Chrna9,
Chrnb1, Chrnb2, Chrnb3, Chrnb4, Chrnd, Chrne, Chrng, Clca1, Clca2, Clca3a1, Clca3a2, Clca3b, Clca4a, Clca4b, Clcc1, Clcn1, Clcn2, Clcn3, Clcn4, Clcn5, Clcn6, Clcn7, Clcnka, Clcnkb, Clic1,
Clic3, Clic4, Clic5, Clic6, Cnga1, Cnga2, Cnga3, Cnga4, Cngb1, Cngb3, Cnnm2, Cnnm4, Cox4i2, Cox5a, Cox7a1, Cpox, Ctns, Cyc1, Faim2, Fxyd4, Gabra1, Gabra2, Gabra3, Gabra4, Gabra5,
Gabra6, Gabrb1, Gabrb2, Gabrb3, Gabrd, Gabre, Gabrg1, Gabrg2, Gabrg3, Gabrp, Gabrq, Gabrr1, Gabrr2, Gabrr3, Ghitm, Gja1, Gjc1, Gjd3, Glra1, Glra2, Glra3, Glra4, Glrb, Gpm6a, Gpr89,
Gria1, Gria2, Gria3, Gria4, Grid1, Grid2, Grik1, Grik2, Grik3, Grik4, Grik5, Grin1, Grin2a, Grin2b, Grin2c, Grin2d, Grin3a, Grin3b, Grina, Grm7, Hcn1, Hcn2, Hcn3, Hcn4, Hrh1,
Htr1b, Htr3a, Htr3b, Hvcn1, Itpr1, Itpr2, Itpr3, Kcna1, Kcna10, Kcna2, Kcna3, Kcna4, Kcna5, Kcna6, Kcna7, Kcnab1, Kcnab2, Kcnab3, Kcnb1, Kcnb2, Kcnc1, Kcnc2, Kcnc3, Kcnc4, Kcnd1,
Kcnd2, Kcnd3, Kcne1, Kcne2, Kcne3, Kcne4, Kcne5, Kcnf1, Kcng1, Kcng2, Kcng3, Kcng4, Kcnh1, Kcnh2, Kcnh3, Kcnh4, Kcnh5, Kcnh6, Kcnh7, Kcnh8, Kcnip2, Kcnj1, Kcnj10, Kcnj11, Kcnj12,
Kcnj13, Kcnj14, Kcnj15, Kcnj16, Kcnj2, Kcnj3, Kcnj4, Kcnj5, Kcnj6, Kcnj8, Kcnj9, Kcnk1, Kcnk10, Kcnk12, Kcnk13, Kcnk16, Kcnk18, Kcnk2, Kcnk3, Kcnk4, Kcnk5, Kcnk6, Kcnk7, Kcnk9, Kcnma1,
Kcnmb1, Kcnmb2, Kcnmb3, Kcnmb4, Kcnn1, Kcnn2, Kcnn3, Kcnn4, Kcnq1, Kcnq2, Kcnq3, Kcnq4, Kcnq5, Kcns1, Kcns2, Kcns3, Kcnt1, Kcnt2, Kcnu1, Kcnv1, Kcnv2, Lasp1, Letm1, Lrrc26, Lrrc38,
Lrrc52, Lrrc55, Lrrc8a, Lrrc8b, Lrrc8c, Lrrc8d, Lrrc8e, Magt1, Mcoln1, Mcoln2, Mcoln3, Mcu, Mfsd2a, Mfsd4b5, Mfsd8, Mmgt1, Mmgt2, Mrs2, mt-Atp6, mt-Atp8, mt-Co1, mt-Co2, mt-Co3, mt-Cytb, mt-Nd1,
mt-Nd2, mt-Nd3, mt-Nd4, mt-Nd4l, mt-Nd5, mt-Nd6, Nalcn, Ncs1, Ndufa10, Ndufa2, Ndufb7, Ndufs1, Ndufs2, Ndufs3, Ndufs4, Ndufs7, Ndufs8, Ndufv1, Ndufv2, Nipa1, Nipa2, Nipal1, Nipal2, Nipal3, Nipal4,
Nmur2, Nnt, Oca2, Oprm1, Orai1, Orai2, Orai3, Otop1, Otop2, Otop3, P2rx1, P2rx2, P2rx3, P2rx4, P2rx5, P2rx6, P2rx7, Pacc1, Panx1, Panx3, Pex5l, Piezo1, Piezo2, Pkd1, Pkd1l1,
Pkd1l2, Pkd1l3, Pkd2, Pkd2l1, Pkd2l2, Pkdrej, Psen1, Rimbp2, Romo1, Ryr1, Ryr2, Ryr3, S100a6, Scn10a, Scn11a, Scn1a, Scn2a, Scn2b, Scn3a, Scn3b, Scn4a, Scn4b, Scn5a, Scn7a, Scn8a,
Scn9a, Scnn1a, Scnn1b, Scnn1g, Sec61a1, Sfxn1, Sfxn2, Sfxn3, Sfxn4, Sfxn5, Slc10a1, Slc10a2, Slc10a3, Slc10a4, Slc10a5, Slc10a6, Slc11a1, Slc11a2, Slc12a1, Slc12a2, Slc12a3, Slc12a4, Slc12a5, Slc12a6, Slc12a7,
Slc12a8, Slc12a9, Slc13a1, Slc13a2, Slc13a3, Slc13a4, Slc13a5, Slc15a1, Slc15a2, Slc15a4, Slc16a1, Slc16a3, Slc17a1, Slc17a2, Slc17a3, Slc17a4, Slc17a5, Slc17a6, Slc17a7, Slc17a8, Slc18a1, Slc18a2, Slc18a3, Slc18b1, Slc19a1,
Slc1a1, Slc1a2, Slc1a3, Slc1a4, Slc1a6, Slc1a7, Slc20a1, Slc20a2, Slc22a1, Slc22a3, Slc23a1, Slc23a2, Slc24a1, Slc24a2, Slc24a3, Slc24a4, Slc24a5, Slc25a11, Slc25a12, Slc25a13, Slc25a14, Slc25a18, Slc25a22, Slc25a27, Slc25a28,
Slc25a3, Slc25a37, Slc25a4, Slc25a5, Slc26a1, Slc26a10, Slc26a11, Slc26a2, Slc26a3, Slc26a4, Slc26a5, Slc26a6, Slc26a7, Slc26a8, Slc26a9, Slc28a1, Slc28a2, Slc28a2b, Slc28a3, Slc29a1, Slc29a4, Slc2a13, Slc2a4, Slc30a1, Slc30a10,
Slc30a2, Slc30a3, Slc30a4, Slc30a5, Slc30a6, Slc30a7, Slc30a8, Slc30a9, Slc31a1, Slc31a2, Slc32a1, Slc34a1, Slc34a2, Slc34a3, Slc36a1, Slc36a2, Slc36a3, Slc38a1, Slc38a2, Slc38a3, Slc38a4, Slc38a5, Slc38a7, Slc39a1, Slc39a10,
Slc39a11, Slc39a12, Slc39a13, Slc39a14, Slc39a2, Slc39a3, Slc39a4, Slc39a5, Slc39a6, Slc39a7, Slc39a8, Slc39a9, Slc40a1, Slc41a1, Slc41a2, Slc41a3, Slc45a1, Slc45a2, Slc45a3, Slc45a4, Slc46a1, Slc46a3, Slc47a1, Slc47a2, Slc4a1,
Slc4a10, Slc4a11, Slc4a2, Slc4a3, Slc4a4, Slc4a5, Slc4a7, Slc4a8, Slc4a9, Slc5a1, Slc5a10, Slc5a11, Slc5a12, Slc5a2, Slc5a3, Slc5a4a, Slc5a4b, Slc5a5, Slc5a6, Slc5a7, Slc5a8, Slc5a9, Slc6a1, Slc6a11, Slc6a12,
Slc6a13, Slc6a14, Slc6a15, Slc6a17, Slc6a18, Slc6a19, Slc6a2, Slc6a20a, Slc6a20b, Slc6a3, Slc6a4, Slc6a5, Slc6a6, Slc6a7, Slc6a8, Slc6a9, Slc7a11, Slc8a1, Slc8a2, Slc8a3, Slc8b1, Slc9a1, Slc9a2, Slc9a3, Slc9a4,
Slc9a5, Slc9a6, Slc9a7, Slc9a8, Slc9a9, Slc9b2, Slc9c1, Snap25, Spns1, Stim1, Stim2, Sting1, Surf1, Tcirg1, Tfrc, Tmbim1, Tmbim4, Tmbim6, Tmc1, Tmc2, Tmc3, Tmc4, Tmc5, Tmc6, Tmc7,
Tmc8, Tmco1, Tmco3, Tmem109, Tmem120a, Tmem150c, Tmem165, Tmem175, Tmem37, Tmem38a, Tmem38b, Tmem43, Tmem63a, Tmem63b, Tmem63c, Tmem65, Tmem87a, Tmem94, Tomm40, Tpcn1, Tpcn2, Tpte, Trpa1, Trpc1, Trpc2,
Trpc3, Trpc4, Trpc5, Trpc6, Trpc7, Trpm1, Trpm2, Trpm3, Trpm4, Trpm5, Trpm6, Trpm7, Trpm8, Trpv1, Trpv2, Trpv3, Trpv4, Trpv5, Trpv6, Tspoap1, Ttyh1, Ttyh2, Ttyh3, Tusc3, Ucp1,
Ucp2, Ucp3, Unc80, Uqcrfs1, Uqcrh, Vdac1, Vdac2, Vdac3, Zdhhc13

Gene set: GOMF_MONOATOMIC_ION_TRANSMEMBRANE_TRANSPORTER_ACTIVITY
monoatomic ion transmembrane transporter activity
Exact source: GO:0015075
